Organism: Homo sapiens
Source: Harmonizome dataset Pathway Commons Protein-Protein Interactions
Set type: interacting protein
Association: protein-protein associations from low-throughput or high-throughput protein-protein interaction data
Measurement: association by data aggregation

Genes (555):
ACAA1, ACACA, ACADVL, ACSL4, ACSS2, ACTA2, ACTB, ACTG1, ACTN1, AGR2, AHCY, AHCYL1, AHCYL2, AHNAK, AHSG, AIMP1, ALDOA, ALYREF, ANKRD28, ANPEP, ANXA1, ANXA11, ANXA2, ANXA3, ANXA5,
ANXA7, AP1B1, AP3M1, AP3S1, APMAP, APOB, ARCN1, ARF1, ARF3, ARF4, ARFGEF2, ARHGAP1, ARHGDIB, ARHGEF10, ARRB1, ASAH1, ASS1, ATF2, ATP12A, ATP1A1, ATP2A2, ATP2A3, ATP5F1B, ATP5PO, ATP6V1B2,
ATP6V1H, BABAM2, BAG6, BASP1, BCAP31, BCR, BEND3, BMI1, BOP1, BPNT1, BSG, BZW1, BZW2, C11orf58, C11orf68, CALM1, CALR, CALU, CAMLG, CAND1, CANX, CAP1, CAPG, CAPRIN1, CAPZA1,
CAPZA2, CAPZB, CASP3, CBS, CCDC22, CCT2, CCT3, CCT4, CCT5, CD44, CD9, CDK1, CDK2, CES2, CFL1, CFTR, CLIC1, CLTA, CLTC, CLTCL1, COASY, COG1, COG4, COG6, COL10A1,
COL11A1, COL11A2, COL12A1, COL13A1, COL14A1, COL15A1, COL16A1, COL17A1, COL18A1, COL19A1, COL1A1, COL1A2, COL20A1, COL21A1, COL22A1, COL23A1, COL24A1, COL25A1, COL26A1, COL27A1, COL28A1, COL2A1, COL3A1, COL4A1, COL4A2,
COL4A3, COL4A4, COL4A5, COL4A6, COL5A1, COL5A2, COL5A3, COL6A1, COL6A2, COL6A3, COL7A1, COL8A1, COL8A2, COL9A1, COL9A2, COL9A3, COLGALT1, COPA, COPB1, COPB2, COPG1, COPG2, COPS2, COPS3, COPS4,
COPS5, COPS6, COPS7A, COPS7B, COPS8, COPZ1, CRTAP, CS, CSE1L, CSNK2A1, CSNK2A2, CSNK2B, CTNNB1, CTNND1, CTTN, CUL2, CUL3, CUL4A, CUL4B, CYC1, CYCS, CYFIP1, DCTN2, DDIT3, DDOST,
DDX39A, DDX39B, DDX5, DES, DHX15, DHX9, DKC1, DLD, DMWD, DNAAF5, DNM2, DRG1, DSTN, DTYMK, DYNC1H1, ECPAS, EED, EEF1D, EEF2, EFHD2, EHD1, EIF3A, EIF3H, EIF4A1, EIF4A3,
EIF5A, ELMO1, ENO1, EPB41L2, ERO1A, ERP29, ESYT1, EXOC4, EZR, FANCD2, FANCI, FASN, FBXO6, FH, FIG4, FLNA, FLNB, FLNC, FNTB, FSCN1, FTSJ1, FUBP1, FUCA1, G6PD, GANAB,
GAPDH, GDI1, GLMN, GLS, GLUD2, GNB2, GNE, GOT2, GPA33, GPI, GPN1, GPN3, GRPEL1, GSTP1, HADHA, HADHB, HBA2, HECW2, HK1, HLA-B, HMGB1, HNRNPA1, HNRNPAB, HNRNPH1, HNRNPR,
HNRNPU, HSP90AA1, HSP90AB1, HSP90B1, HSPA5, HSPB1, HSPD1, HSPE1, HSPH1, HUWE1, IKBKE, ILF3, IMMT, IPO4, IPO5, IQGAP1, IQGAP2, IQGAP3, IRF3, ITGA2, ITGB1, ITGB4, IWS1, KDM4A, KIF5B,
KLC4, KNTC1, KPNB1, KRT18, KRT7, KRT8, LAP3, LASP1, LDHA, LDHB, LGALS4, LSM4, LTN1, MAGT1, MAP7, MAPK3, MAPK8, MARCKS, MARK1, MARK2, MARK3, MCC, MDH2, MDM2, MINPP1,
MROH1, MRPL53, MRRF, MSN, MVB12A, MX1, MYCBP2, MYDGF, MYH11, MYH14, MYH9, MYL12B, MYL6, MYL6B, MYO1B, MYO1C, MYO1E, MYO1F, MYO6, NACA, NACA4P, NADSYN1, NAF1, NAP1L1, NCKAP1,
NEDD4, NELFE, NHP2, NME1, NME2P1, NOP10, NPM1, NTPCR, OAT, OLA1, OS9, OSBP, OXSR1, P3H1, P4HB, PA2G4, PABIR2, PABPC1, PAICS, PCBP1, PCBP2, PCM1, PCNA, PDCD6, PDIA3,
PDIA4, PDIA6, PDXK, PFKFB2, PFKL, PFKM, PFKP, PFN1, PGAM1, PGK1, PHB1, PHB2, PHGDH, PHLPP1, PHLPP2, PINX1, PIP4K2C, PKM, PLA2G4A, PLCD3, PLEK2, PLIN3, PLS1, POLR2G, POLR2I,
PPIA, PPIF, PPP1R9A, PPP1R9B, PPP2R1A, PPP5C, PPP6R3, PRDX1, PRDX3, PRDX5, PRKCA, PRKCI, PRKDC, PRL, PRPS2, PSMD2, PSME3, PTER, PTPN1, PYGB, RAB10, RAB11A, RAB11B, RAB14, RAB2A,
RAB2B, RAB5B, RAB5C, RAB7A, RAC1, RAC2, RACK1, RAD51AP1, RAN, RANGAP1, RBM45, RBM8A, RBMS1, RBMX, RCC2, RCN1, RHOC, RPN1, RRM1, RSU1, RTN4, RUVBL2, S100A10, S100A11, S100A2,
SCO2, SCP2, SDC1, SDC2, SDC3, SDC4, SEC23A, SEPTIN2, SEPTIN7, SEPTIN9, SERBP1, SERPINB1, SERPINB6, SERPINH1, SET, SFN, SFXN1, SGTA, SGTB, SHMT2, SHQ1, SLC25A12, SLC25A13, SLC2A1, SLC3A2,
SMG1, SNX2, SPTAN1, SPTBN1, SQOR, SRP14, SRP68, SRP72, SRSF1, SRSF6, ST13P4, STARD10, STAT1, STAT3, STAT5A, STIP1, STK11, STRAP, STRN3, SUGP1, SUPT16H, SUPT6H, SUZ12, TACSTD2, TAGLN2,
TALDO1, TARBP1, TCOF1, TCP1, TFRC, TIMM44, TIMM9, TKFC, TKT, TLN1, TMBIM4, TMED10, TMPO, TMX1, TNPO1, TP53, TP53I3, TPI1, TPM1, TPM3, TPM4, TPT1, TRAF1, TRAF6, TRAP1,
TRIM28, TRMT11, TTC39B, TUBB, TXNDC5, UBA1, UBC, UBD, UBE2O, UBL4A, UBQLN1, UBQLN4, UBR5, UBXN1, UCHL1, UNC45A, UPF3B, UQCRC1, UQCRC2, USP1, USP12, USP20, USP21, USP48, UTRN,
VAC14, VAPA, VDAC1, VDAC2, VDAC3, VHL, VIM, VKORC1, VPS35, VSNL1, WDR11, WDR20, WDR48, WDR70, WRN, WWOX, XPO1, XPO5, XPO7, XPOT, YLPM1, YWHAB, YWHAG, YWHAZ, ZBTB2,
ZBTB33, ZC3H11A, ZNF639, ZW10, ZYX

Gene set: PPIB
peptidylprolyl isomerase B (cyclophilin B). The protein encoded by this gene is a cyclosporine-binding protein and is mainly located within the endoplasmic reticulum. It is associated with the secretory pathway and released in biological fluids. This protein can bind to cells derived from T- and B-lymphocytes, and may regulate cyclosporine A-mediated immunosuppression. Variants have been identified in this protein that give rise to recessive forms of osteogenesis imperfecta. [provided by RefSeq, Oct 2009] (NCBI Entrez Gene Database, 5479)
Link: http://www.ncbi.nlm.nih.gov/gene/5479
